PRANLUKAST
Homo sapiens, Probes & Drugs

Targets (26):
- ABCC2 (ATP binding cassette subfamily C member 2): biochemical pActivity 4.39
- CYSLTR1 (cysteinyl leukotriene receptor 1): antagonist; biochemical pActivity 8.37; cellular pActivity 8.36; drug target
- HTR1A (5-hydroxytryptamine receptor 1A): biochemical pActivity 5.39
- NR1H4 (nuclear receptor subfamily 1 group H member 4): biochemical pActivity 4.82; cellular pActivity 4.82
- CHRM1 (cholinergic receptor muscarinic 1): biochemical pActivity 4.55
- DRD1 (dopamine receptor D1): biochemical pActivity 5.27
- ADRA1A (adrenoceptor alpha 1A): biochemical pActivity 4.88
- PTGS1 (prostaglandin-endoperoxide synthase 1): biochemical pActivity 4.57
- DRD3 (dopamine receptor D3): biochemical pActivity 5.35
- ADORA1 (adenosine A1 receptor): biochemical pActivity 4.66
- OPRM1 (opioid receptor mu 1): biochemical pActivity 5.33
- IL5 (interleukin 5): antagonist
- NFKB2 (nuclear factor kappa B subunit 2): inhibitor
- SLC6A2 (solute carrier family 6 member 2): biochemical pActivity 5.15
- PGR (progesterone receptor): biochemical pActivity 5.21
- MUC2 (mucin 2, oligomeric mucus/gel-forming): other
- SLC6A3 (solute carrier family 6 member 3): biochemical pActivity 5.08
- GPR17 (G protein-coupled receptor 17): cellular pActivity 5.39
- NFKB1 (nuclear factor kappa B subunit 1): other
- AR (androgen receptor): biochemical pActivity 4.76
- PDE4A (phosphodiesterase 4A): biochemical pActivity 5.09
- ABCC4 (ATP binding cassette subfamily C member 4 (PEL blood group)): cellular pActivity 5.57
- ABCB11 (ATP binding cassette subfamily B member 11): cellular pActivity 5.53
- TNF (tumor necrosis factor): other
- CYSLTR2 (cysteinyl leukotriene receptor 2): biochemical pActivity 9.1
- RNASE3 (ribonuclease A family member 3): other
